MSMO1 (Homo sapiens): relations recorded in curated interaction databases

MSMO1 interacts with APLNR (BioGRID) [PMID 33961781]; AQP3 (BioGRID) [PMID 33961781]; ARL6IP6 (BioGRID) [PMID 33961781]; ATP5F1C (BioGRID) [PMID 33961781]; ATP5PF (BioGRID) [PMID 33961781]; ATXN1 (IntAct/BioGRID/HPRD) [PMID 16713569]; BSCL2 (BioGRID) [PMID 33961781]; C3AR1 (IntAct/BioGRID) [PMID 28514442, 33961781]; CACNG6 (BioGRID) [PMID 33961781]; CANX (BioGRID) [PMID 35271311]; CCDC47 (BioGRID) [PMID 35271311]; CD81 (IntAct) [PMID 32900848]; CFTR (IntAct) [PMID 36012204]; CHRM5 (IntAct/BioGRID) [PMID 28298427]; CLEC2D (BioGRID) [PMID 33961781]; CYP4F22 (IntAct/BioGRID) [PMID 32296183]; DDR1 (BioGRID) [PMID 36736316]; DDR2 (BioGRID) [PMID 36736316]; DDRGK1 (BioGRID) [PMID 22939629]; DDX39A (BioGRID) [PMID 32393512]; DNAJC30 (IntAct/BioGRID) [PMID 32296183]; EIF3A (BioGRID) [PMID 22939629]; EIF3F (BioGRID) [PMID 22939629]; ELAVL1 (BioGRID) [PMID 19322201]; ERG28 (IntAct/BioGRID) [PMID 32296183, 36216146].
MSMO1 interacts with FFAR1 (BioGRID) [PMID 33961781]; FPR1 (BioGRID) [PMID 33961781]; FPR2 (BioGRID) [PMID 33961781]; FZD7 (BioGRID) [PMID 33961781]; GAA (BioGRID) [PMID 33961781]; GOLT1A (IntAct/BioGRID) [PMID 32296183]; GP5 (BioGRID) [PMID 33961781]; GPR182 (BioGRID) [PMID 33961781]; GPR35 (IntAct/BioGRID) [PMID 28298427, 33961781]; GPR45 (BioGRID) [PMID 33961781]; GPR52 (BioGRID) [PMID 26186194]; HMOX1 (IntAct/BioGRID) [PMID 32296183]; HNF4A (BIND) [PMID 14988562]; HSCB (IntAct/BioGRID) [PMID 28380382]; HTR1B (BioGRID) [PMID 33961781]; ILVBL (BioGRID) [PMID 33961781]; IMMT (BioGRID) [PMID 22939629]; KLRG2 (BioGRID) [PMID 33961781]; KRTCAP3 (BioGRID) [PMID 33961781]; LPAR1 (BioGRID) [PMID 33961781]; LPAR2 (BioGRID) [PMID 33961781]; LRRC25 (BioGRID) [PMID 33961781]; MFSD4A (BioGRID) [PMID 33961781]; MGARP (BioGRID) [PMID 33961781]; MICA (BioGRID) [PMID 33961781].
MSMO1 interacts with MMP14 (IntAct/BioGRID) [PMID 32296183]; NR2C2 (BioGRID) [PMID 30463901]; P2RX5 (IntAct/BioGRID) [PMID 28514442, 33961781]; P2RY1 (BioGRID) [PMID 33961781]; P2RY8 (BioGRID) [PMID 33961781]; PDHA2 (BioGRID) [PMID 22939629]; PINK1 (BioGRID) [PMID 33961781]; PKM (IntAct) [PMID 24606918]; PLEKHA4 (BioGRID) [PMID 31091453]; RETREG3 (BioGRID) [PMID 33961781]; RNF4 (BioGRID) [PMID 29180619]; RTN3 (BioGRID) [PMID 33961781]; S1PR4 (BioGRID) [PMID 33961781]; SARAF (BioGRID) [PMID 33961781]; SERPINA5 (IntAct/BioGRID) [PMID 30021884]; SGCA (BioGRID) [PMID 33961781]; SOX2 (BioGRID) [PMID 34732716]; STRIT1 (IntAct) [PMID 32296183]; STX3 (IntAct/BioGRID) [PMID 32296183]; SYNGR1 (BioGRID) [PMID 33961781]; TGOLN2 (BioGRID) [PMID 35696571]; TMEM11 (IntAct/BioGRID) [PMID 32296183]; TMEM140 (IntAct/BioGRID) [PMID 32296183]; TMEM150A (BioGRID) [PMID 33961781]; TMEM242 (IntAct/BioGRID) [PMID 32296183].
MSMO1 interacts with TMEM63A (BioGRID) [PMID 33961781]; TMEM65 (IntAct/BioGRID) [PMID 32296183]; TMEM86B (IntAct/BioGRID) [PMID 32296183]; TMPRSS11B (IntAct/BioGRID) [PMID 28514442, 33961781]; TRIM67 (BioGRID) [PMID 36215168]; TSPAN15 (BioGRID) [PMID 33961781]; VIPR1 (BioGRID) [PMID 33961781]; VIPR2 (BioGRID) [PMID 33961781]; VKORC1 (BioGRID) [PMID 21103663]; YIF1A (IntAct/BioGRID) [PMID 32296183].